Erratic myoclonus
Homo sapiens, Human Phenotype Ontology gene annotations

A type of myoclonus in which the myoclonias shift from body region to another in a random and asynchronous fashion. Erratic myoclonus can affect the face or limbs, are brief, single or repetitive, very frequent and nearly continuous.

Identifier: HP:0025357
Synonyms: Fragmentary myoclonus
Parent terms: is a Myoclonus

Genes with this phenotype in their diseases (5):
- ARX (aristaless related homeobox): developmental and epileptic encephalopathy, 1 (OMIM:308350, 1/2)
- ATP6V0A1 (ATPase H+ transporting V0 subunit a1): neurodevelopmental disorder with epilepsy and brain atrophy (OMIM:619971, 1/2)
- EPM2A (EPM2A glucan phosphatase, laforin): Lafora disease (ORPHA:501, frequent)
- KIF1C (kinesin family member 1C): Autosomal spastic paraplegia type 58 (ORPHA:397946, frequent)
- NHLRC1 (NHL repeat containing E3 ubiquitin protein ligase 1): Lafora disease (ORPHA:501, frequent)
